MP:0008177 increased germinal center B cell number
Mus musculus, Enrichr library MGI Mammalian Phenotype 2017

Set type: genes associated with a phenotype

Genes (14):
Tyrobp, Arhgef1, THUMPD3-AS1, Efhd2, S1pr2, Tnip1, Il2, Pkn1, Polb, Fcgr2b, Ptpn22, Rgs13, Fasl, Was
